Organism: Rattus norvegicus
Source: PathWhiz, Enrichment Map gene sets
Note: members projected from human orthologs

Genes (9):
- Cacna1a (calcium voltage-gated channel subunit alpha1 A)
- Scn5a (sodium voltage-gated channel alpha subunit 5)
- Slc2a2 (solute carrier family 2 member 2)
- Cacnb1 (calcium voltage-gated channel auxiliary subunit beta 1)
- Abcc8 (ATP binding cassette subfamily C member 8)
- Sntb1 (syntrophin, beta 1)
- Cacna2d2 (calcium voltage-gated channel auxiliary subunit alpha2delta 2)
- Snta1 (syntrophin, alpha 1)
- Gcg (glucagon)

Pathway: Pancreas Function - Alpha Cell
Identifier: PW122296
